L-threonine biosynthetic process
Arabidopsis thaliana, Gene Ontology annotations

The chemical reactions and pathways resulting in the formation of L-threonine (2-amino-3-hydroxybutyric acid), a polar, uncharged, essential amino acid found in peptide linkage in proteins.

Identifier: GO:0009088
Synonyms: threonine anabolism; threonine biosynthesis; threonine formation; threonine synthesis
Parent terms: is a L-threonine metabolic process; is a aspartate family amino acid biosynthetic process
Aspect: biological process
Evidence codes: IBA biological aspect of ancestor; IEA electronic annotation; ISS sequence or structural similarity; TAS traceable author statement

Genes annotated directly (5):
- AK-HSDH I (aspartate kinase-homoserine dehydrogenase i): involved in, ISS; IEA
- MTO2 (Pyridoxal-5'-phosphate-dependent enzyme family protein): involved in, IBA; IEA
- AK-HSDH II (aspartate kinase-homoserine dehydrogenase ii): involved in, ISS; IEA
- HSK (homoserine kinase): acts upstream of or within, TAS PMID:15703056 | involved in, IEA
- AT1G72810 (Pyridoxal-5'-phosphate-dependent enzyme family protein): involved in, IBA; IEA

Genes annotated directly: involved in, IEA (5):
- AT1G14810 (semialdehyde dehydrogenase family protein)
- AK3 (aspartate kinase 3)
- CARAB-AK-LYS (Aspartate kinase family protein)
- AK-LYS1 (aspartate kinase 1)
- AT5G21060 (Glyceraldehyde-3-phosphate dehydrogenase-like family protein)
